Organism: Mus musculus
Source: TFLink, small- and large-scale evidence (part 3 of 5)

Targets, continued:
Pten, Sh3bp4, Insl3, Dph2, Creb3l2, Mmel1, Eif2ak4, Arfip2, Efs, Otud6a, Gfm2, Bhlha9, Tnni1, Msrb2, E2f1, Rab23, Ramacl, Asxl1, Ldha, Zfp707, Bdkrb2, Btbd19, Spata20, Kidins220, Lxn,
Slc4a11, Gsdmd, Chn2, Kcnn3, Bmp7, Tomm20, Zfp229, Mrpl49, Zmynd19, Zmym4, Hinfp, Pabpc5, Nol3, Kcnh8, Psma8, Zfp553, Marchf10, Scyl2, Rfx1, Syt13, Armh1, Pik3r1, Zfp202, Reep3, Mmrn1,
Sp5, Epha6, Cenpi, Kcnab1, Zp1, Mkrn1, Dipk1a, Mns1, Cbln1, Mief1, Cacng2, C1qtnf12, Patz1, Ints8, Ghrhr, Cd24a, Dhx37, Gm26965, Gm28053, Ruvbl2, Hs3st1, Hacl1, Pgr15l, Trmo, Ddx56,
Eif4g2, Eif2b3, Rasgef1a, Pdpn, Snx27, Xylt1, Atpsckmt, Adra1d, Taf7l, Ypel5, Rsrp1, Utp25, Megf9, Itgb8, Dalrd3, Zfp874b, Cd68, Gm20715, Dennd3, Rmi1, Trnp1, Pou4f3, Get3, Sorbs3, Mctp1,
Dock5, Gm9958, Lrwd1, Ecpas, Kcnc4, Pxk, Pdcd5, Lamtor2, Sugct, Prpsap2, Arih1, Zfp536, Lkaaear1, Fam193b, Saraf, Pcdhga8, Vcf2, Slc7a1, Pla2g2a, Drc2, Kctd20, Anp32e, Plekhh2, Cdc34, Cops4,
Krtcap3, Trim41, Gm17455, Rab36, Manea, Msantd3, Slc16a11, Mtmr14, Otud7b, Mad1l1, Tmem222, Sh3d19, 9230106D20Rik, Ddx49, Acsm1, Pik3ca, Pgm2, Arid4a, Cdk9, Sirpa, Zc3h12a, Dux, A730015C16Rik, Abcc8, Csnk1d,
Fam227b, Rnf144b, Cflar, Dnajb5, Dtwd1, Tmem269, Ca2, Tnk2, Nup210, Kif23, Ogt, Fer, Slc5a11, Homer3, Adam19, Krt81, Abca15, Faim, Klf8, Hsh2d, Prr16, Man1b1, Slc29a2, Emilin1, Washc5,
Cenpk, Pde1c, Gemin8, Emc9, Bicd2, Ptn, Pdk2, Morn3, Gm10643, Cep104, Brd1, Pgm1, Cxcl1, Med29, Epha3, Cass4, Zfp60, Plxnb1, Dip2c, Ift22, Coro1b, Prdx3, Ppfia3, Parva, Usp39,
Elapor1, Map6, Cttnbp2nl, Snx21, Tcp11, Aqp11, Lats1, Ccl5, Mmp24, Cspg4, Plxdc2, Mmaa, Siva1, Arhgef38, Amz2, Erp29, Eid2b, Atg13, Yipf3, Dram2, Rps13, Klf10, Ehd4, Ppp1r3f, Nwd2,
Nsf, Bub1, Tmem64, Cacfd1, Kif15, Crip3, Syt11, Wscd1, Mrpl57, Rbbp7, G430095P16Rik, Zfp825, Lrch4, Msl1, Lig4, Tns3, Cgas, Glb1, Xpo7, Ddx10, Abhd16a, Mier3, Pdx1, Arhgef9, Hacd3,
Ranbp9, Fndc5, Garem2, Dnai7, Tmem229b, Med31, Nexmif, Dusp6, Tmem59, Slc7a15, Faap100, Ube2j2, Hus1b, Pdxk, Plppr1, Faap20, Cblc, Usf2, Henmt1, Sh2b1, Msrb1, Sarm1, Klhdc10, Rbm15, Atp10d,
Serhl, Srsf7, C2cd2l, Cep135, Glipr1l2, Nudcd2, Kctd3, Uck1, Mlxipl, Cul1, Nsg1, Stra6, Fut8, Cnot3, Slc6a2, Chadl, Tusc3, Kif19b, Cdh18, Bend6, Hspb1, Rab44, Pip4k2b, C2cd4b, Lcat,
Setd1a, Cant1, Trim44, Jph1, Rexo4, Pdia5, Crabp1, Kcnj3, Tcf25, Ppip5k2, Eif4a2, Amigo1, Ankar, Ccl2, Spmip11, Rbpms, Ctnnd2, Rnf7l, Shroom1, Amotl2, Aimp1, Ube3a, Noto, Dctpp1, Scyl3,
Zfp719, Prkag2, Slc38a1, Il17c, Clic1, Otub1, Mxra8, Sh3bp2, Gpr37, Usp42, Ccdc97, Ms4a15, Calcoco2, Fez1, Parvg, Lmo2, Tecpr2, Itga8, Ifnlr1, Scube3, Bbs1, Asb8, Cdc42bpb, Nr4a3, Epha5,
Lamtor1, 8030441M13Rik, Atp6v0a2, Cfap65, Shank1, Hoxb1, Zfp579, Zfp687, Nkrf, Ambra1, Ano6, Csf1, Ldb1, Zfx, Ctso, Slc46a2, Ino80d, Dpp10, Adamts8, Ufm1, Gapdh, Agk, Iqcf3, Tmc4, Rbx1,
Slc5a5, Vipr2, Kcnt1, Ufl1, Acr, 2010109A12Rik, Gnb4, Atp5mf, Amdhd2, Hapln4, Pcyt1a, Robo1, Slc39a3, Slc35f4, Fkbp14, Cep78, Prr23a2, Gng14, Dok1, Arrdc4, Mzb1, Gadd45b, Lrrc28, Pex13, Fggy,
Zkscan16, Gadd45a, Fbxl14, Rrp8, Drg2, Kif3b, Rreb1, Tgfb1, Ankk1, Adamts17, Pdhb, Zfyve27, Snu13, Nhlrc1, Uhrf2, Pop4, Ogfod2, Gmip, Ephb4, Ly6g6e, Gpr68, Phospho2, Mllt6, Tha1, Rnf128,
Ppp4r3a, Zc3h11a, Dele1, Liat1, Catsper4, Aldh8a1, Rufy3, Plk2, Jagn1, Has3, Diablo, Bsx, Trp53tg5, Clmp, Far2, Fbxo8, Nrg4, Pou4f2, Agpat2, Slc4a8, Poldip3, Tmem25, Plekhf2, Dus4l, Map3k7cl,
Ccng1, Gab2, Brca1, Efnb1, Syt3, 4930564D02Rik, Krtap12-22, Rps27, Nadk2, Ikbip, Ercc4, Arhgap18, Lmtk2, Slc9b1, Plch1, Cela3b, Nmnat1, Alkbh3, Bhmt, Gabpb2, Cdhr4, Lhx6, Pkig, Herc4, Mpv17l,
Ak2, Calcr, Cd2bp2, Poc1b, Kif9, Adgrv1, Catsperz, Mcm6, Aprt, Rbm34, Zmiz1, Dbndd1, Micu3, Arv1, Cacnb1, Unc5c, Stxbp1, Zfp747l1, Nid1, Sipa1l3, Tmem271rt, Borcs8, Fosl2, Ccdc47, Utp20,
Hax1, Ap3b2, Mpp4, Cdkn2c, Prpf3, Samd5, Slc38a7, Ago3, Gm20696, Sod3, Zfp946, Hs3st3a1, Ints2, Spem2, Qrfp, Rcc2, Apobec3, Acvrl1, Npr2, Ankle1, Sdf2l1, Spryd4, Scn4a, Acot9, Irak3,
Smarce1, Cd209b, B4galt2, Cnot7, Rab7, Zfp641, Brd3, Nr4a2, Spcs2, Hs2st1, Prlhr, Ctps1, Gsr, Uri1, Setd1b, Sf3a2, Tex13c2, Robo3, Trappc11, Pwp1, Sirt2, Dido1, Rnf167, Mesd, Mthfd1,
Tgm5, Tomm20l, Lancl2, Fem1c, Arhgef25, Acap2, Usp50, Prkci, Iscu, Dsc3, Hoxa1, Foxj2, Il1r2, Sardh, Bpnt1, Ets1, Umad1, Rbm26, Ramp3, Sult2b1, Lrrcc1, Otud7a, Zkscan4, Gm19426, Zfp708,
Rplp2, Akip1, Rcan3, Slitrk2, Tmem178, Kctd12, Metap2, Elovl3, Usp21, Tmem256, Shpk, Acp2, Smim10l1, Pcnp, Fut7, Tjp1, Polr2h, Nkain4, Sack1d, Pradc1, Sbk1, Raf1, Serbp1, Ncbp2as2, Akt3,
Mast1, Samd8, Heatr6, Gnb1, Pramel1, Atp6v0e, Dnai4, Gal, Prdm16, Fndc10, Mapkbp1, Ripor1, Adam2, Cnnm2, Neu2, Dync1i1, Bmal2, Chdh, Phgdh, Gm19684, Urgcp, Sgpl1, Prr15, Iws1, Ssr3,
9230112D13Rik, Sumo2, Aoc3, 2610021A01Rik, Ephx1, Abtb2, Arhgef10, Gm28778, Siglec15, Wdr26, Asf1b, Bicdl2, E130208F15Rik, Grm6, Cimip2b, Tmem11, Rundc1, Cmc1, Tpcn2, Rnf112, Lmo7, Kctd11, Tbcel, Gatd3a, Plpp2,
Dnajc12, Thnsl2, Rpp14, Birc7, Xpo1, Eno3, Trrap, Chst5, Akap10, Recql, Camk2n2, Camsap2, Stk32c, Tlcd3b, Lpin2, Gna14, Elmod3, Fgf9, Slc23a1, Tdrd3, Coil, Ndufv1, Gpr143, F8, Ptpru,
Kank4, Dlg2, Usp4, Bnc1, Hpcal1, Mdm2, Nmt1, Fam167a, Hacd2, Dync1li1, Emilin3, Pnpla7, Npepl1, Surf4, Nrxn1, Cyp27a1, Fam13a, Xpnpep3, Rnf138, Jun, Prickle2, Rnls, Rtn3, Snapin, Ccdc93,
Obp2b, Ppp1r3b, Dnajc28, Lsamp, Mios, Lrrc8b, Qtrt1, Ctnnbip1, Jarid2, Coro6, Majin, Naxe, Fam89a, Phf7, 6430548M08Rik, Rps19bp1, Acbd3, Ssbp1, Adprs, Thbs2, Abca1, Isca2, Slc17a9, Spock2, Mrps35,
Mrpl36, Krt7, Fstl5, Ppp1r10, Tnfrsf11a, Hsf4, Srprb, Dzip1, Spaca6, Rpl35a, Pea15a, Slc25a15, Mamld1, Paox, Zfp287, Spop, Vangl1, Man2a1, Daw1, Tbx5, Fnbp1l, Toporsl, Ddx20, Arnt, Tmem80,
Mafa, Tmem229a, Mical1, Ddx23, Rgs9, Rnf217, Zfp994, Sugp1, Pi4kb, Tma16, Tent5a, Zswim6, Utp3, Itsn1, Minpp1, Trpv2, Kctd15, Tmem150a, Gmpr2, Itga5, Rchy1, Cnot11, Rsad2, Clic5, Baiap2l1,
Sec11a, Hspa4l, Pax9, Sf3a1, Adar, Vps4a, Fgf1, Gtpbp3, Znrf3, Senp8, Zbtb8os, Txndc12, Prkd1, Rest, Bcl9l, Cntfr, Stom, Ap4m1, Anapc11, Cipc, Ifrd1, Ppp2r3d, Gulo, Ech1, Cox15,
Hs3st6, Spata4, Nemp1, Prss21, Pabpn1l, Mutyh, Lrrc15, Cxcr4, Abcc4, Sirt6, Cimip2c, Tasor, Ints1, Gm10941, Cebpb, Chrng, Ccno, Calcb, Shmt2, Nsun3, Foxk1, Lsm5, Amer2, Amt, F10,
Tal2, Them6, Frmd4b, Sack1f, Zfp26, Slc4a3, Izumo1r, Ophn1, Zfp40, Gcgr, Slc35f6, Col18a1, Ftsj3, Gm28051, Pdgfb, Rsph9, Guf1, Leng8, Fkbp7, Flot1, Ccdc90b, Rdm1, Gmeb2, Dlst, Dsc2,
Cox7c, Slc26a6, Synj2, Nanos1, Ccdc200, Syde2, Mybpc2, Nudt5, Zfp61, Ints6, Snx7, Zfp959, Lamb2, Akt1, 1810010H24Rik, A930009A15Rik, Adat2, Prss56, Lrrc26, Tpsb2, Aplnr, Msmo1, Pou4f1, Sec61b, Nat9,
Marchf2, Gsg1, Sash1, Ddi2, Pnpla1, Krtap16-3, Farp1, Mylpf, Lonrf3, Hdac5, Ubxn1, Dtx3l, Gm43738, Mmrn2, Zfp786, Eif3b, Iqgap3, Rpl7a, Znfx1, Gata3os, Lingo3, Cep170b, Bach1, Spty2d1, Cisd3,
Dppa2, Slc25a38, Elmo3, Cd3e, Fhit, Crkl, Fbl, Fam228b, Kdm7a, Dusp28, Rhot1, Atp6v1g1, Ifngr1, Muc5ac, Pip4p2, Nid2, Dscaml1, Aurka, Cby3, Tmod2, Cdr2l, Idh1, Gm16253, Cacna2d4, Pgap1,
Dlg4, Bod1l, Katna1, Tor4a, Tm9sf2, Ckap4, Tm2d2, Atp2a3, Tmem53, Aifm2, Ttc29, Chrna10, Sympk, Rhbdd3, Timm13, Dgkb, Romo1, Zfp422, Arl4d, Fxr1, Amph, Fibin, Mcrip1, Zfand2b, Defb30,
Scn4b, Mrps31, Samd4, Ndufv3, Caskin1, Cxcl16, Epn3, Abhd14a, Bcam, Kin, Ildr2, Fam120b, Cul2, Nt5dc2, Fbxo25, Dpyd, Cox11, 4930579F01Rik, 4930524J08Rik, Ankrd55, Zar1, Mcrs1, Kitl, Asnsd1, Npm1,
Osbpl8, Arhgap30, Arf2, Rbpms2, Wnt1, Ccdc82, Egfr, Ttpa, Fis1, Ctnnd1, Vapa, Proser1, Cs, Myl2, Gm21969, Neurl3, Tcl1b1, Zbtb6, Csk, Psd, Fam216a, Itgbl1, Gm42791, Aspm, Cdc42,
Ccl28, Kdm3a, Hmbs, Arhgap17, Tagln, Hnmt, Tril, Pccb, Abcf3, Slc6a9, Mtss1, Cmtm2b, Rasef, 2810021J22Rik, Rbm12b1, Ndufb8, Sspo, Tyrobp, Chd1l, Igsf11, Pdia2, Alpk1, Ptprn, Baiap2, R3hdm1,
Fcho2, Zdhhc21, Btbd10, Vstm2b, Dpp8, Nif3l1, Slc2a9, Cope, Mrpl51, Mcts1, Ric8a, Akap1, Tns1, Nhlrc3, Tbr1, Dtymk, Iars1, Prkar1a, Tada2b, Tmem106b, Bmp6, Diras2, Nupr1, Ctsd, Tspan32,
Fam171a2, Ptger4, Mmp9, Hoxa7, Drgx, Ube2g1, Ttll4, Tspear, Mto1, Ptgir, Ahsa1, Actrt3, Kif3c, Fh1, Ldhd, Cnot9, Lztfl1, Gid8, Mcm7, Iffo2, Tbc1d19, Stc2, Gemin6, Slc1a5, Scn8a,
Clspn, Snrpf, Irf3, R3hdm4, Irx2, Dctn1, Slc16a13, Septin8, Snrpc, Hsf2, Crebrf, Gxylt2, Hspa5, Zfp575, Saa1, Nxph4, Cxcr5, Tmem150c, Prdm14, Ctnna2, P4hb, Ppp1r14b, Map3k21, Siah1b, Xiap,
Wipi1, Chchd2l2, Xlr3c, Guk1, Hif3a, Sclt1, Bud31, Ndufa2, Vamp1, Cilp, Usp9x, Tmem266, Sgsm3, Il7, Hnrnph1, Togaram1, Mctp2, Yeats2, Epc1, Art5, Gm5468, Msi1, Ankrd34c, Mtmr6, Lrriq4,
Ninl, Hrob, Smad6, Rnf32, Pcyt1b, Icam2, 4930519P11Rik, Sik1, Pnpo, Cers5, Rgs2, Acyp1, Wdr45b, Klhl25, Pierce2, AA474408, Dyrk1a, Il10ra, Kif18b, Ap1g1, Gsc, Zfp608, Cdhr5, Cdh1, Vamp2,
Ceacam3, Pik3c3, Exoc6, Tefm, Lrrc37, Gclc, Rap1gds1, Ccdc50, Cybc1, Mbd6, Dok7, Nrip1, Mt3, Sh3rf3, Prss47, Mtfr1l, Plagl1, Cttn, Dgcr8, B2m, Lgr6, Slco3a1, Cfap57, Atf6b, Slc2a4,
Strip2, Ccdc66, Gigyf1, Vamp8, Bean1, Taf4, Spaca7b, Gstp1, Rmp64, Ccdc71, Cnksr2, Tacr2, Slc28a1, Smc3, Stac3, Bsnd, Hspa4, Skor2, Ttll11, 4930507D05Rik, Eif2s3x, Hyi, Samtor, Plau, Pphln1,
Cdh23, Plagl2, Tmem82, Insig1, Sdcbp, Nit2, Medag, Krt12, Uchl1, Arl14epl, Bnip2, Lsm11, Unc79, Reep4, Tomm40, Spg11, Kctd14, Styx, Serpinb5, Tmem210, Msi2, Grin1, Zfp354a, Gm20708, H2bc4,
Naf1, Tldc2, Sel1l, Hvcn1, Gpx7, Fmn2, Hspb7, Epop, Ddx55, Sgsm1, Necab2, Pnma8b, Jag2, Dnah2, Rngtt, Optn, Serinc3, Ankrd48, Fscn1, Dvl2, Phf6, Gpr62, Spdl1, Tbc1d8b, Ctf2,
Actr1a, Shc2, Necab1, Ddx59, Ppp1r36dn, Pgam1, Akr7a5, Aqp3, Slc37a1, Apoc2, P2rx3, Pdpr, Dnmbp, Phc2, Bola1, Polr2l, Enpep, Oaf, Foxa3, Dgcr6, Il4ra, Cfap210, Pik3ip1, Ano9, Paqr5,
Sirt3, Ngdn, Cnnm4, Plcl1, Nbn, Ackr5, Aldh3b2, Pik3cd, Lrrc27, Rem2, Gpr156, Dmd, Rab11a, Xylt2, Zfp511, Grwd1, Rilpl2, Gga2, Ctsl, Septin1, P2ry2, Mif, Fam162a, Myd88, Rfwd3,
Chp2, Zbtb48, Farsa, Suz12, Pabpc1l, Ccdc92, Dusp4, Drc8, Mmd2, Ncf4, Prelid3a, Dlx3, Drd2, Zbtb35, 4930558K02Rik, Ctsw, Nsun6, Tle1, Synj1, Ltbp2, Tada3, Dexi, Smim5, Grm3, Pou2af1,
Atxn7, Zfp583, Sox14, Lrrn3, Lmbr1, Adsl, Adamts10, Strc, Dhx58, Aqr, Usf3, Zkscan1, Myl7, Prpf38a, Lrrc49, Srfbp1, Wfdc6b, Rasa3, Gpx8, Pcdh8, Sqle, Nln, Aldh2, Nell2, Irf4,
Myocd, Rab12, Gm42957, Nr4a1, Espnl, Prss48, Nol7, Nipal2, Cep57l1, Ahcyl1, Dio3, Rab32, Gtpbp2, Ankhd1, Tal1, Tnfsfm13, Vps72, Ndrg1, Dync1h1, Slc25a5, Atp1a1, Mmp25, Gabrd, Hdac6, Aym1,
Wbp2nl, Prkg1, Sec23a, Snx10, Tk1, Bend5, Tmx1, Borcs6, Siae, Wipf3, Lmf2, Nxf2, Neurl4, Rims2, Cartpt, Naa80, Diaph2, Hmgn2, Agrp, Slc4a10, Stab1, Celsr1, Zfp593, Hopx, C2cd4a,
Eva1c, Ube2g2, Dhps, Slc9a7, Pitx1, Zfp236, Pde4b, Egr3, Rpgrip1l, Sfn, Clint1, Iqcb1, Mfap4, Ccbe1, Fanca, Septin5, Cul3, 4930544G11Rik, Slc7a8, Kyat1, Lamc3, Sec61a2, Dcxr, Srd5a1, Cfap74,
Sae1, Fam184a, Ephb6, Xkr8, Psmc1, Fam163b, Fubp3, Pex6, Gm5444, Ctr9, Ch25h, Actl6a, Pi4k2b, Dpysl3, Slamf8, Neurl1b, Glb1l3, Akirin1, Ranbp3l, Scly, Mon1a, Oprm1, Cdca5, Epn1, Uqcc1,
Rtl8c, Sun5, Creb5, Chrna1, Gm10190, Tgfbr3l, Ibtk, Dnah10, Rnf139, Marchf6, Cep72, Pold2, Lgals3, Homer2, Gm43517, Pigw, Npy, B3galnt2, Scel, Psmb6, Rps9, Lig1, Egln2, Rtl4, Brap,
Mobp, Usp37, Fsbp, Yars1, Tex264, Tnfrsf9, Pdzd8, Cmtr2, Tbkbp1, Oplah, Pik3ap1, Pom121, Nabp1, Polg2, Pycr1, Zfp488, Paxx, 2210016L21Rik, Ckap5, Drg1, Sgcd, Gm20441, Mtmr2, Pbdc1, Rab8b,
Chrac1, Alms1, Meiob, Kti12, Mgat2, Pianp, Fdxacb1, Fv1, Kbtbd13, Lrrc1, Hey2, Zfp580, Eif4a3l1, Gcnt2, Ypel4, Dysf, Usp24, Rnf26, Neu3, Mcl1, Nsmce2, Crygb, Mesp2, Arhgap32, Afg3l2,
Ate1, Ust, Mtmr11, Rbm8a, Hbq1b, Zfp963, Pyroxd1, Cmtm3, Smarcc1, Pfn4, Fcor, Prcp, Dbx1, Aldh7a1, Rab20, 2310022A10Rik, Rnf144a, Fgf10, Dbil5, Cdc14b, Ak7, Ppa2, Simc1, Nme5, Septin10,
Vpreb1a, Smox, Utp4, Slu7, Dtnb, Krr1, Cnbd2, Ccdc170, Mea1, Patl2, Wnt8a, Tmem171, Mchr1, Cpsf6, Nadsyn1, Ccdc85c, Gm5464, Rab13, Psmb3, Gabrg3, Ptprr, Fam53c, Rrp1, Xndc1, Ankrd42,
Pdcd6, Serf2, Ddit4, Fzd6, Gnao1, Rufy1, Crip2, Rbm7, Arf5, Bahd1, Dnah1, Crim1, Dpagt1, Opa1, Itgb5, Lsm14a, Npb, Immp2l, Mms22l, Ubald2, Apip, Ptpn11, Pibf1, Prkn, Skic8,
Ppp4r4, Gpr155, Slc25a21, Snorc, Nfya, Il6st, Gtf3a, Pcdh15, Chek2, Sypl1, Med11, Endou, E2f5, Serpinf1, Cnbp, BB014433, Sh2d3c, Pepd, Zfp518a, Papln, Xpr1, H2bc21, Cldn34b3, Avpr1a, Brca2,
Galns, Klhl21, Ubp1, Gnpda1, Cyb561d2, Hnrnpa0, Ptpre, Tcap, Vit, Plaat3, Trappc10, Krt32, Mapk1ip1, Slc7a6, Vapb, Lama2, Zcchc2, Oacyl, Dmgdh, Usp22, Wnk2, Tanc1, Nkx2-9, Fkbp1a, Tph2,
Rars2, B4galnt1, Acss1, Cfap126, Anapc4, Cox7a1, Shc4, Nalcn, Oard1, Tamm41, Gm26938, Ccdc68, Pnma2, Ehmt1, Socs2, Mipol1, Zscan12, Gpr162, BC106179, Vkorc1, Cdca4, Angpt1, Nppa, Rnh1, Trak2,
Abcb10, Glrx, Apobec2, Plekhg6, Gm28042, Smg1, Dennd1b, Wipf1, Ripk4, H2-D1, Ovol1, Bmp4, Vwa3a, C1qtnf3, Spata33, Usp43, Ipp, Mrpl40, Ascl2, Tcaf2, Elp1, Cdc7, Ccdc188, Ckb, Tfap2e,
Itih1, Zfp942, Atm, B3glct, Oxct1, Ppa1, Prss30, Slc6a6, Ptpn2, Ehd2, Mllt10, Amer1, Kat14, Atp1a4, Slc36a1, Dcp2, Cul4a, Tmprss3, Dusp13, Syf2, Bbs12, Acap1, Zfp763, Slc44a2, Rhbdl3,
Ddx6, Zfp568, Trh, Taf9, Aifm3, H2ac23, Cc2d1b, Grtp1, Unc80, Carmil1, Chst9, Amfr, Dnah14, Rnf225, Rln1, Sox8, Plod1, Atp5f1e, Nefm, Eef2, Rfesd, Tnrc6b, Trex1, Ppt2, Vps11,
Smc1a, Acox2, Stk4, Hdhd5, Mthfr, Ppil6, Cenph, Nipal4, Slc2a1, Znrd2, Dhx38, Mospd3, Btbd8, Mamstr, Zfp961, Wdr31, Tspan18, Vstm4, Ciao3, Rab1a, Rbak, Tmtc4, Jag1, Pycr2, Ubr7,
Tdg, Aak1, Fam110b, H2-T10, Eefsec, Hsf2bp, Tm6sf2, Uba3, Psenen, Kctd10, Gm20695, Dlx5, Trmt2a, Higd1a, Pdia3, Snx17, Vcf1, Gm21981, Ercc1, Zer1, Xbp1, Tafa4, Gripap1, Trim37, Sun2,
Zscan25, Sltm, Trip11, Pigk, Phyhd1, Nrp2, Neil2, Map1lc3a, Phyh, Epo, Rtbdn, 4930596D02Rik, Kdelr2, Tpm2, P2rx5, Zfp820, Ndst3, Cep152, Rnf182, Tpm1, Zfp879, Spats1, Eprs1, Sack1a, Ebi3,
Thumpd2, Akr1c13, Prelid2, Lrrc43, Gsdma3, Polm, Znrf4, Klk7, Invs, Rfx3, Bsdc1, Zfp90, Prr36, Rwdd2b, Prss12, Mthfsd, Il4i1, Sesn3, Slc25a48, Herpud2, Atad2b, Lrrc7, St3gal5, Nkpd1, Noc3l,
Mdn1, Tcf7, Miga2, Rpain, Slc47a2, Col11a2, Stoml2, Zc3h8, Mab21l1, Clic4, Elavl4, Pkn3, Slc9d1, Clu, Rnf40, Pdf, Slc4a2, Smchd1, Ly6g6d, Gmcl1, Rsl1, Runx3, Dnal1, Bglap3, Zxdc,
Dlgap1, Tstd3, Pias4, Nqo1, Apc, Smad3, Pspn, Sbk2, Gpr63, Smtn, Rho, Qprt, Sinhcaf, Patl1, Pip4k2c, Primpol, Midn, Atp2c1, Fuz, Ppp2r3a, Endog, Hcfc2, Nelfe, Hoxb2, Cdc25b,
Cyp4v3, Bst2, Urb1, Fancb, Cntn5, Ccn3, Pdcd4, Irgq, Clptm1l, Nthl1, Spag1, Ccdc185, Dnajc8, Cfap52, Dusp18, Inppl1, Ptgis, Csnk1g2, Entrep3, Xpa, Ropn1l, Lin28b, Ptprj, Gpcpd1, Brinp1,
Ldb2, Plekhm3, Cog1, Chrm3, Bysl, Zrsr2-ps1, Dnai2, Camkmt, Cmbl, Ppp1r15b, Casp6, Acot13, Arhgef6, Tars1, Hsd3b6, Itpkc, Taf5l, Klhl9, Hnrnpab, Slx4, Tmem215, Snta1, Fbh1, Tusc1, Fcgrt,
Sh3glb2, Sgms1, Enpp1, Nr0b2, 4933424G06Rik, Ndufaf8, 5730596B20Rik, Pts, Wwp1, Scn9a, Tspan17, Kat6a, Spata19, Ripply3, Elf2, Slc39a14, Ndnf, Hprt1, Eif2b4, Zfp995, Ecscr, Gapvd1, Blvra, Dennd2a, Cox7a2,
Lsm4, Uap1, Mxd1, Plppr2, Pitx3, Icam1, Cops6, Pkmyt1, Mdfic, Msl3l2, Tspo2, Erbin, Crygn, Snrpa, Sult5a1, Plbd1, Pgls, Defb28, Calhm2, Hmces, Polr1h, Mrc2, Myoz1, Lrrc4, Gm20379,
Actl7a, Btbd7, Tmem233, Ppy, Aagab, Erbb4, Lemd2, Nfatc2ip, Mcm4, Fbxo11, Pds5a, Tgfb2, Secisbp2, Snrnp48, Dcdc2c, R3hdm2, Chst2, Lrrk1, Sh3bgr, Dynlt1, Desi1, Focad, Tef, Rnf111, Cyb5rl,
Strn3, Acadsb, Bcl2, Tcea2, Or55b10, Tmem156, Ogfod1, Chat, Dipk2b, Col6a6, Arpc1b, Gm20390, Slc27a2, Nes, Tmem208, Ube2v1, Cnp, Cct6b, Bltp3b, Prrc1, Mrpl43, Efhb, Orc1, Bap1, Atp6v1a,
Il17b, Impdh1, Lpcat4, Ptprg, Enpp5, Kazald1, Fgfr4, Neil1, Zfp454, Cd34, Ghdc, Ino80, Ttbk2, Colgalt1, Qsox1, Fus, Zfp64, Pcsk2, Rab5a, Ss18l2, Sgsm2, Sphkap, Rbmx2, Wdr45, Gfpt1,
Cmtm1, Trpv3, N4bp2, Card14, Mcee, Mmut, Sncg, Bin2, Gabpb1, Slc1a1, Coq8b, Lrrn4cl, Baz2a, Mro, Hes1, Srsf5, Rnf186, Tmem263, Nudt17, Fgf2, Pik3r3, S100a4, Pgpep1, Lmx1a, Ebpl,
Zswim2, Cbr2, Cdhr1, Ado, Rabif, Sap25, Ptprs, Prkcd, Tatdn1, Helb, Ssu72, Togaram2, Syngr2, Rapgef6, Adm, Cdc26, Cks1b, Slc20a2, Zfp286, Rhod, Fam174c, Slc72a1, Hpcal4, Cltrn, Crlf2,
1700029H14Rik, Eif5a2, Ypel1, Bub1b, Hddc3, Zfp563, Nap1l3, Ror2, Glra1, Vill, B4galt1, Bud23, Sema3b, Mx2, Plaat1, Cyfip1, Dcaf7, Reps2, Slc6a5, Sod2, Slc16a10, Mtx2, Rpa1, Gm21738, Slc66a2,
Dsp, Lhfpl7, Ptprd, Adgrg6, Trak1, Casz1, Tspyl4, Stt3b, Mrpl39, Guca2b, Pcdh7, Spata1, Txnrd3, Myadm, Mfn2, Gdap2, Pcdhb8, Mrpl14, Eif2ak2, Phax, Pla2g2f, Eml1, Slc25a1, Stard4, Vps33b,
Sco1, Ano10, Srd5a2, Dmkn, Cyld, Fzr1, Cage1, Numa1, Tmco1, Etfrf1, Foxp4, Gna12, Ccdc146, Acot1, Sphk1, Ccdc33, Gm3248, Slc17a5, Kif26b, Irak1, Rbm42, Arap1, Rad54l, Gm28041, Phyhip,
Lrrtm1, Tspan3, Spag4, Pgrmc2, Zfp709, Pnldc1, Lama1, Zkscan2, Pigl, Nudcd1, Pls3, Pus3, Pgbd5, Col17a1, Tmem9b, Otud5, Sobp, Milr1, Grik5, Acsf2, Chac2, Atn1, Igbp1b, Kcng3, Ephx2,
Pm20d2, Gm5105, Erlec1, Tm6sf1, Gtf2h4, Eras, Hdac9, Cdk13, Fam187b, Becn1, Rpl23a, Gimd1, Tmem79, Emc3, Lef1, Faf1, Trib1, Ap1s3, Lama5, Tram2, Brwd1, Sdhc, Cep250, Actn1, Pacsin3,
Tnfaip3, Entpd2, Pcdh9, Prx, Cenpe, Ppie, Lemd3, Phldb2, Snx25, Tmed10, Orc3, 9130213A22Rik, Agl, Adcy1, Rnf170, Gpr157, Ptms, Sez6l2, Gm20662, Rundc3a, Thumpd3, Gm20449, Snrpe, Brd8, Ndc80,
Colgalt2, Tceal8, L3hypdh, Polr2e, Pbp2, Ppcdc, Ccdc91, Tob1, Slc11a2, Noa1, Myo19, Liph, Gja3, Cldn7, Map3k11, Etf1, Api5, Calhm5, Rps6, Krtap5-3, Alk, Ppp1r12a, Cox5a, Tex19.1, Jak1,
Elp6, Slc23a2, Clk1, Strbp, Rpl18, Lyrm2, E2f8, Tatdn2, Cfap58, Rbm4, Pabpc2, 1700069L16Rik, Ctc1, Ccp110, Mbd5, Hsd17b4, Hsd3b7, Slc27a1, Carns1, Med7, Aldh3b1, Agps, Pfn2, Dennd4b, Laptm5,
Galnt15, Gosr2, Manf, Ccdc124, 1700018F24Rik, Fcsk, Ankrd26, Psmg3, Commd6, Kcna2, Sil1, Ahsa2, Slc38a5, Srsf10, Zfp326, Enc1, Mapkapk5, Smpd1, Tmed4, Mypop, Uba5, Cmklr2, Plcl2, Cpxm1, Rasgrf2,
Dnmt1, Cdv3, Enah, Zfp958, Ago2, Rpsa, Vtn, Cntln, Chrna9, Nle1, Lrp6, Kbtbd4, Plekhm2, Cenpb, Fdx2, Tmem107, Zfp24, Zbtb22, Il12b, Bbs7, Ivd, Eif6, Mael, Eno4, Pdhx,
Lars1, Htr5b, Creg1, Rims3, Ly6g5b, Ucn, P4htm, Cdkn1b, Ceacam16, Evx1, Ak9, Klhl10, Ina, Edrf1, Cep126, Gad2, AU041133, Pkd2, Slc9a5, Mis18bp1, Cct3, Tmem37, Fat4, Mfsd8, Lgmn,
N4bp2l2, Lats2, Defb42, Lyn, Tro, Pcx, Xrcc3, Tfcp2, Lag3, Clstn3, Ccdc59, Cfap91, Gata5, Lrrc20, Galnt4, Cacna2d1, Htr5a, Gm14137, Lat, Ccnd2, Ppp4r3b, Irgm2, Tubg1, Exo5, Defb19,
Zfp459, Tgs1, Pcdhgc4, Zfp446, Mrps22, Rabgap1l, Cfap54, Zcchc18, Rbms2, Cldn1, Map10, Ttc16, Erich6, Gtf2f2, Ccdc18, Abhd4, Cand2, Tmem185a, Tmem39a, Megf8, Eif2s1, Bccip, Fbf1, Ubald1, Ccn2,
Mtrf1l, Acadm, Pnliprp2, Foxm1, Naprt, Psap, Plch2, P2ry14, Cyb5a, Gdap1l1, Hivep3, Kcnh6, Necap1, Cog5, Zscan21, Ankrd45, Pld3, Hapln3, S100pbp, Tmem176a, Slc33a1, Ints7, Pan3, Tomm5, Edf1,
Slc61a1, Pitpnc1, Cnnm1, Slitrk4, Ifitm10, Aen, Srd5a3, Mif4gd, Mest, Txn1, Mob2, Atp6ap2, Prkx, Man2c1, Sco2, Smpd2, Gadl1, Scube2, Igtp, Ttc19, Rps15, Nfia, Mgp, Ctu2, 4933408J17Rik,
Crb2, Yes1, Flrt2, Rbbp8nl, Naa12, H2ac11, Ranbp2, Dlx1, Rhog, Camk2n1, Upf3a, Osr2, Chmp2a, Ube2d1, Sema6d, Spindoc, Mrpl13, Dcaf6, Mxd4, Cmc4, Taf15, Coq3, Slc19a2, Csdc2, Fntb,
Deptor, Hadh, Umodl1, Terb1, Mrpl52, Mybph, Elmod1, Rhoj, Trpm2, Nr1d2, Angel1, Samd15, Map7, Otub2, Lipg, Ube2m, Snd1, Dxo, Tnfsf12, Cyp46a1, Dgkz, Whamm, Prob1, Slk, Alx4,
Larp4, Ctdp1, Cxcl11, Cdc42bpg, Bcar3, Sptlc1, Rapgef2, Arl1, Cdkn1c, Ddx21, Chac1, Anks1, Spata6l, Bco1, Drc1, Pcsk6, Pkdrej, Pcdhb13, Cnih4, Gm20518, Lyrm4, Hyls1, Inhca, D030025P21Rik, Cyp27b1,
Olfml2a, Prss35, Nubp2, Acot12, Dhodh, Evi2a, Cwf19l1, Lgi4, Nppc, Cwc25, Ak5, Sgpp2, Mthfs, Gatb, Slc68a1, Ccdc182, Oca2, Pabir2, Igf2bp2, Lin7c, Pcbp3, Pou3f3, Cxxc5, Emg1, Ppp1r14a,
Sema3g, Adamtsl2, Trp53, Tmem190, Bnc2, Cox19, Gm5089, Ak1, Wdr25, Cryaa, Tuba1a, Tubb5, Ptpdc1, Zswim4, Psmd14, Zcchc9, Gm28374, Gm27029, Ctnnal1, Suco, Hk1, Gad1, Pwwp2a, Rex1bd, Arhgap10,
Rad51b, Wfikkn2, Grap2, Ormdl1, Tnn, Pik3r6, Ergic1, Spib, Gpbp1, Lhcgr, Cyp2j6, Sdr42e1, Ap1m1, Bmp8a, Nudt7, Htatip2, Gm4779, Fam3a, Krtap12-21, Mnx1, Tnrc6c, Shox2, Fkbp3, Cpeb2, Smc1b,
Set, Chmp7, Bfar, Nuak1, Gm9978, Matn3, Bcas2, Hspa2, Plcb3, Wfdc16, Slc25a40, Acss3, Klhdc3, Gria2, Wbp11, Inafm2, Pfn1, Wnt4, Nsg2, Itprip, Ppm1b, Cox14, Cask, Ndufa8, Coa8,
Ncoa1, Gtf2f1, Snf8, Parp2, Fosb, Glra3, Coro2a, Amigo2, Tmem205, Hadha, Kifap3, Dcp1a, Cdh13, Pdk1, Birc3, Slc10a4-ps, Scml2, Slc18b1, Sytl1, Hirip3, Irf8, 9030624G23Rik, Alox12e, Pfkfb3, Ccnb2,
Ppih, Rnasel, Zfp280c, Mrps25, Tspan31, Actn3, Golga7b, Col1a1, Cyyr1, Nufip2, Shmt1, Dlgap2, Cryzl2, Gfer, Cyba, Ciao2b, Pik3r5, Ndrg2, Fezf1, Tirap, Pak1, Tlcd1, Caln1, B4galt5, Daxx,
Cnga3, Maip1, Aif1l, Hipk2, Poglut1, Picalm, Foxj3, Dhrs13, Smn1, Wdr13, Trps1, Naa11, Nrbp2, Rln3, Snx31, Lsg1, Txn2, Tmem179, Relb, Dlgap3, Zfp971, Terb2, Ttyh1, Nherf2, Chmp1a,
Acp6, Crtc3, Trappc9, Rnf2, Slmap, Timp4, Tln1, Aldh1l2, Tmem69, Vcl, Fiz1, Ro60, Ctdsp1, Riiad1, Thoc3, Gm11042, Marchf11, Slc50a1, Nynrin, Arhgef28, Cnr1, Pdcd1, Cfp, Lims1, Mrps23,
Macrod1, Mxra7, Lenep, Nprl3, Prm2, Mtif2, Arnt2, Cenpv, Atp10a, Wars2, Ankrd34b, Ccng2, Mafb, Plppr3, Pou3f1, Tmod4, Kcnk9, Dhx30, Jade1, Atp6v1d, Tmem200c, Mterf3, Cenpt, Duoxa1, Ctcf,
Esco1, Lipt2, Pde4d, Mitf, Cgnl1, Nup160, Mogs, Myo9b, Cfap410, Arsg, Nt5c2, Atg4d, Galnt10, Slc37a2, Ppm1h, Zswim1, Npw, Tstd1, Zcwpw1, Lbx2, Clec4b1, Rsu1, Mrap2, Eif1b, Bcap29,
Qsox2, Tmbim1, Bcl11b, Ccn6, Zmym3, Armc2, Ece2, Cdk19, Kif2b, Gpc6, Kncn, Cd59a, Sema4b, Gpaa1, Ilf2, Eml3, Las1l, Kank3, Spaca4, 6330409D20Rik, Rbsn, Rarres2, Jmjd6, Tbrg4, Kdr,
Tma7, Mdh1, Pdgfrb, Dimt1, Klhdc9, Dnah17, Kdm6b, Cdk1, Gstcd, Sp9, Cdc50b, Stk11, Zp3, Rufy2, Mcm8, Prkcsh, Nlgn1, Pde3b, Vps35, Ccnb3, Gtf2h5, Osm, Ipo13, Fxyd6, Trit1,
Etv6, Ccer2, Lypd6, Atoh8, Pard6a, Card11, Ntrk1, Mrps21, Myo18a, Arrb1, Eps8l1, Krt17, Lamp1, Nbdy, Pdzd9, Tnfaip1, Spag6, Bbs9, Dstn, Ddx47, Cyp8b1, Zfp637, Elp2, Zfyve1, Plce1,
Cdx1, Brip1, Hnrnpul1, Kpna3, Mrps24, Nfkbib, Zfp81, Ramp1, Rnf43, Trpm4, Fgf15, Pcf11, Derpc, Arhgef16, Ubc, Lrrc61, Map3k8, Npr3, Ubn2, Gm21985, Dok4, 5730507C01Rik, Mylk, Dnajc14, Zbbx,
Pard6b, Lrpap1, Eif4ebp1, Gen1, Chd8, Col12a1, Mon2, Aqp6, Lepr, Hdac10, Ell2, Pms1, Mga, Adamtsl5, Pomt2, Ppp4r1, Prmt2, Wdr89, Gda, Arhgap35, Trip4, Ssh3, Kdm4c, Spef1l, Aimp2,
Fyttd1, Nipsnap1, Nsrp1, Rnf7, Snrpa1, Sgk2, Coro1c, Gsta3, Hibch, Scnn1a, Fcf1, Lrrc45, Mid2, Psmd13, Med16, Acsbg3, Vangl2, Rab11fip1, Mrps27, Phf2, Entr1, Zfp951, Rpl7, Lynx1, Zfp747,
Oc90, Padi3, Esf1, Crybb2, Rrbp1, Irag1, Saysd1, Capn2, Rcl1, Dpf3, Emb, Spata6, Myl10, Apoa5, Acer2, Ctsh, Apoo, Mypn, Smg7, Zdhhc15, Litaf, Dock11, Dtwd2, Slfn9, Lrat

Transcription factor: Tet1 (tet methylcytosine dioxygenase 1)
